oxidative RNA demethylase activity
Arabidopsis thaliana, Gene Ontology annotations

Catalysis of the removal of a methyl group from one or more nucleosides within a RNA molecule involving the oxidation (i.e. electron loss) of one or more atoms.

Identifier: GO:0035515
Synonyms: 2-oxoglutarate-dependent RNA demethylase
Parent terms: is a 2-oxoglutarate-dependent dioxygenase activity; is a demethylase activity; is a catalytic activity, acting on RNA
Child terms with annotated genes: mRNA N6-methyladenosine dioxygenase activity (3)
Aspect: molecular function
Evidence codes: IBA biological aspect of ancestor

Genes annotated directly: enables, IBA (4):
- AT1G11780 (oxidoreductase, 2OG-Fe(II) oxygenase family protein)
- AT3G14140 (2-oxoglutarate-dependent dioxygenase family protein)
- AT3G14160 (2-oxoglutarate-dependent dioxygenase family protein)
- AT5G01780 (2-oxoglutarate-dependent dioxygenase family protein)

Further genes annotated to more specific terms (3):
AT4G36090 AT2G17970 AT4G02940
